Organism: Homo sapiens
Source: Probes & Drugs

Targets (4):
- NR3C1 (nuclear receptor subfamily 3 group C member 1): agonist
- SERPINA6 (serpin family A member 6): binding agent
- PGR (progesterone receptor): biochemical pActivity 5.29
- AR (androgen receptor): biochemical pActivity 5.46

Compound: PARAMETHASONE
